# peptidyl-lysine crotonylation

Organism: Homo sapiens
Source: Gene Ontology annotations
Aspect: biological process
Evidence codes: IDA direct assay

The crotonylation of a lysine residue in a protein. Crotonyl is the univalent radical CH3-CH=CH-CO- derived from crotonic acid.

Genes annotated directly (1):
- EP300 (EP300 lysine acetyltransferase): involved in, IDA PMID:25818647

Identifier: GO:0140066
Parent terms: is a protein acylation
